Relations of Homo sapiens GPAT3 in MSigDB transcription factor motif sets, through Pathway Commons

GPAT3 has its expression controlled by BACH2; HNF4A; JUN; SPI1.